# spear

Organism: Homo sapiens
Source: Harmonizome dataset TISSUES Text-mining Tissue Protein Expression Evidence Scores
Set type: tissue
Association: protein-tissue associations from automated text-mining of biomedical literature
Measurement: association by text-mining

A usually young blade, shoot, or sprout (as of grass). (BRENDA Tissue and Enzyme Source Ontology, BTO_0001270)

Genes (33):
- ASNS (asparagine synthetase (glutamine-hydrolyzing))
- MYLIP (myosin regulatory light chain interacting protein)
- DIAPH3 (diaphanous related formin 3)
- NLRP2 (NLR family pyrin domain containing 2)
- FAIM2 (Fas apoptotic inhibitory molecule 2)
- TEF (TEF transcription factor, PAR bZIP family member)
- FOXM1 (forkhead box M1)
- ALDH1L1 (aldehyde dehydrogenase 1 family member L1)
- KIN (Kin17 DNA and RNA binding protein)
- FHL1 (four and a half LIM domains 1)
- PIGY (phosphatidylinositol glycan anchor biosynthesis class Y)
- PRSS8 (serine protease 8)
- KCNK9 (potassium two pore domain channel subfamily K member 9)
- SERPINB8 (serpin family B member 8)
- ADH5 (alcohol dehydrogenase 5 (class III), chi polypeptide)
- BMP1 (bone morphogenetic protein 1)
- CLDN11 (claudin 11)
- CRX (cone-rod homeobox)
- NCKIPSD (NCK interacting protein with SH3 domain)
- GPANK1 (G-patch domain and ankyrin repeats 1)
- AKR1C3 (aldo-keto reductase family 1 member C3)
- TSKU (tsukushi, small leucine rich proteoglycan)
- S100A8 (S100 calcium binding protein A8)
- GLB1 (galactosidase beta 1)
- APOLD1 (apolipoprotein L domain containing 1)
- VCL (vinculin)
- PTPRD (protein tyrosine phosphatase receptor type D)
- PTPN12 (protein tyrosine phosphatase non-receptor type 12)
- CDC42 (cell division cycle 42)
- TNFRSF11B (TNF receptor superfamily member 11b)
- PTPN11 (protein tyrosine phosphatase non-receptor type 11)
- RAC3 (Rac family small GTPase 3)
- RAC1 (Rac family small GTPase 1)
